microRNA set: CMTM6
Species: Homo sapiens
Database: miEAA, NPInter mature

microRNAs (55):
hsa-miR-1248, hsa-miR-125b-2-3p, hsa-miR-126-3p, hsa-miR-1263, hsa-miR-1278, hsa-miR-1293, hsa-miR-134-5p, hsa-miR-140-3p, hsa-miR-144-3p, hsa-miR-146a-3p, hsa-miR-16-2-3p, hsa-miR-187-3p, hsa-miR-195-3p, hsa-miR-1972, hsa-miR-214-5p, hsa-miR-2355-5p, hsa-miR-24-1-5p, hsa-miR-24-2-5p, hsa-miR-300, hsa-miR-3118, hsa-miR-3126-3p, hsa-miR-3136-5p, hsa-miR-3143, hsa-miR-3163, hsa-miR-3176,
hsa-miR-335-3p, hsa-miR-338-3p, hsa-miR-340-3p, hsa-miR-378a-3p, hsa-miR-381-3p, hsa-miR-4251, hsa-miR-4282, hsa-miR-4458, hsa-miR-4500, hsa-miR-486-3p, hsa-miR-504-5p, hsa-miR-509-3p, hsa-miR-514a-3p, hsa-miR-514b-3p, hsa-miR-515-3p, hsa-miR-519e-3p, hsa-miR-544b, hsa-miR-548a-3p, hsa-miR-548e-3p, hsa-miR-548f-3p, hsa-miR-551b-5p, hsa-miR-582-3p, hsa-miR-590-3p, hsa-miR-665, hsa-miR-7-1-3p,
hsa-miR-7-2-3p, hsa-miR-708-3p, hsa-miR-888-3p, hsa-miR-944, hsa-miR-98-5p
